Organism: Candida parapsilosis CDC317
Source: Gene Ontology annotations
Aspect: biological process
Evidence codes: IEA electronic annotation

Genes annotated directly (1):
- CPAR2_501415 (uncharacterized protein): acts upstream of or within, IEA

GO term: gamma-tubulin complex localization
Any process in which a gamma-tubulin complex is transported to, or maintained in, a specific location.
Identifier: GO:0033566
Synonyms: establishment and maintenance of gamma-tubulin complex localization; gamma-tubulin complex localisation
Parent terms: is a protein-containing complex localization
